Chimarrogale himalayica: curated Gene Ontology annotations
Source: UniProt-GOA
Evidence codes: ISS sequence or structural similarity

mitochondrial inner membrane (cellular component, GO:0005743)
- MT-CYB (Cytochrome b): located in, ISS
